# lymph vessel development (GO:0001945)

Organism: Mus musculus
Source: miEAA, GO Annotations indirect mature

microRNAs (22):
mmu-miR-301b-3p, mmu-miR-362-3p, mmu-miR-3086-3p, mmu-miR-297a-5p, mmu-miR-343, mmu-miR-466i-3p, mmu-miR-124-3p, mmu-miR-3473c, mmu-miR-182-5p, mmu-miR-302a-3p, mmu-miR-324-3p, mmu-miR-181a-5p, mmu-miR-466f-3p, mmu-miR-19b-3p, mmu-miR-17-5p, mmu-miR-1952, mmu-miR-15a-5p, mmu-miR-698-3p, mmu-miR-9-5p, mmu-miR-541-5p, mmu-miR-329-3p, mmu-miR-3065-5p
